# negative regulation of ATP-dependent activity

Organism: Homo sapiens
Source: Harmonizome dataset GO Biological Process Annotations 2025
Set type: biological process
Association: gene-biological process associations from curated gene annotations
Measurement: association by literature curation

Genes (15):
PXK VCPKMT PAM16 PPIF UBLCP1 TP53 TSC1 TLR9 TNNT2 TNNI3 IFIT1 PLN SLN LTF OXA1L

Link: http://amigo.geneontology.org/amigo/term/GO:0032780
